Organism: Homo sapiens
Source: Harmonizome

asparaginyl-trna aminoacylation: DARS2, NARS1, NARS2
  The process of coupling asparagine to asparaginyl-tRNA, catalyzed by asparaginyl-tRNA synthetase. In tRNA aminoacylation, the amino acid is first activated by linkage to AMP and then transferred to either the 2'- or the 3'-hydroxyl group of the 3'-adenosine residue of the tRNA. (Gene Ontology, GO_0006421)
dendritic cell dendrite assembly: CCL21
  Formation of dendrites, branched cellular projections (or cytoplasmic extension) that are extended from the surface of a dendritic immune cell, and which enable the cell to sample luminal pathogens and increase the surface area for antigen presentation to T cells. (Gene Ontology, GO_0097026)
d-gluconate catabolic process: IDNK
  The chemical reactions and pathways resulting in the breakdown of D-gluconate, the anion of D-gluconic acid, the aldonic acid derived from glucose. (Gene Ontology, GO_0046177)
interleukin-1 secretion: ABCA1, AIM2, F2RL1, NLRC4, NLRP3, S100A13
  The regulated release of interleukin-1 from a cell. Interleukin 1 is produced mainly by activated macrophages; it stimulates thymocyte proliferation by inducing interleukin 2 release and it is involved in the inflammatory response. (Gene Ontology, GO_0050701)
amp salvage: ADK, APRT
  The chemical reactions and pathways resulting in the formation of adenosine monophosphate (AMP) from derivatives of it (either adenine, ADP or adenosine 3',5'-bisphosphate) without de novo synthesis. (Gene Ontology, GO_0044209)
cellular response to vitamin d: BGLAP, IL15, ITGB1, SFRP1, TNC
  Any process that results in a change in state or activity of a cell (in terms of movement, secretion, enzyme production, gene expression, etc.) as a result of a vitamin D stimulus. (Gene Ontology, GO_0071305)
female sex determination: FOXL2, WNT4
  The specification of female sex of an individual organism. (Gene Ontology, GO_0030237)
osteoclast proliferation: CSF1, NPR3, TNFSF11
  The multiplication or reproduction of osteoclasts, resulting in the expansion of an osteoclast cell population. An osteoclast is a specialized phagocytic cell associated with the absorption and removal of the mineralized matrix of bone tissue, which typically differentiates from monocytes. (Gene Ontology, GO_0002158)
glucoside transport: SLC50A1
  The directed movement of glucosides into, out of or within a cell, or between cells, by means of some agent such as a transporter or pore. Glucosides are glycosides in which the sugar group is a glucose residue. (Gene Ontology, GO_0042946)
interleukin-13 biosynthetic process: IL18
  The chemical reactions and pathways resulting in the formation of interleukin-13. (Gene Ontology, GO_0042231)
thermosensory behavior: SLC12A5
  Behavior that is dependent upon the sensation of temperature. (Gene Ontology, GO_0040040)
d-alanine catabolic process: DAO
  The chemical reactions and pathways resulting in the breakdown of D-alanine, the D-enantiomer of the amino acid alanine. (Gene Ontology, GO_0055130)
cellular response to glyoxal: PARK7
  Any process that results in a change in state or activity of a cell (in terms of movement, secretion, enzyme production, gene expression, etc.) as a result of a glyoxal stimulus. (Gene Ontology, GO_0036471)
positive regulation of neuron projection regeneration: FKBP1B, HGF, NDEL1, NTRK3, SCARF1
  Any process that activates or increases the frequency, rate or extent of neuron projection regeneration, the regrowth of neuronal processes such as axons or dendrites following their loss or damage. (Gene Ontology, GO_0070572)
positive regulation of camp catabolic process: RACK1, RAPGEF3
  Any process that activates or increases the frequency, rate or extent of the chemical reactions and pathways resulting in the breakdown of the nucleotide cAMP (cyclic AMP, adenosine 3',5'-cyclophosphate). (Gene Ontology, GO_0030822)
nucleolus to nucleoplasm transport: NOC2L, FYRD1, WRN
  The directed movement of substances from the nucleolus to the nucleoplasm. (Gene Ontology, GO_0032066)
telomere assembly: ACD, POT1, TINF2, WRAP53
  A cellular process that results in the aggregation, arrangement and bonding together of a set of components to form a telomere at a non-telomeric double-stranded DNA end. A telomere is a terminal region of a linear chromosome that includes telomeric DNA repeats and associated proteins. (Gene Ontology, GO_0032202)
interleukin-2 production: SLC11A1, STOML2
  The appearance of interleukin-2 due to biosynthesis or secretion following a cellular stimulus, resulting in an increase in its intracellular or extracellular levels. (Gene Ontology, GO_0032623)
terpenoid transport: RBP4, STRA6
  The directed movement of terpenoids into, out of or within a cell, or between cells, by means of some agent such as a transporter or pore. Terpenoids are a class of compounds characterized by an isoprenoid chemical structure and include derivatives with various functional groups. (Gene Ontology, GO_0046865)
cellular amide catabolic process: ALLC, DPEP1
  The chemical reactions and pathways resulting in the breakdown of an amide, any derivative of an oxoacid in which an acidic hydroxy group has been replaced by an amino or substituted amino group. (Gene Ontology, GO_0043605)
semicircular canal morphogenesis: CHD7, EYA1, FGF3, NR4A3, TBX1, ZEB1
  The process in which the anatomical structures of the semicircular canals are generated and organized. (Gene Ontology, GO_0048752)
itp catabolic process: ITPA
  The chemical reactions and pathways resulting in the breakdown of ITP, inosine (5'-)triphosphate. (Gene Ontology, GO_0006193)
oligopeptide transport: CDH17, SLC15A1, SLC15A2, SLC15A4, SLC22A8, NHERF1
  The directed movement of oligopeptides into, out of or within a cell, or between cells, by means of some agent such as a transporter or pore. Oligopeptides are molecules that contain a small number (2 to 20) of amino-acid residues connected by peptide linkages. (Gene Ontology, GO_0006857)
regulation of synaptic vesicle uncoating: SYNJ1
  Any process that modulates the frequency, rate or extent of synaptic vesicle uncoating. (Gene Ontology, GO_1903388)
gliogenesis: ANXA1, CDK6
  The process that results in the generation of glial cells. This includes the production of glial progenitors and their differentiation into mature glia. (Gene Ontology, GO_0042063)
oligodendrocyte cell fate specification: ASCL1, NKX2-2, OLIG2, PAX6, SOX6
  The process in which a cell becomes capable of differentiating autonomously into an oligodendrocyte in an environment that is neutral with respect to the developmental pathway. Upon specification, the cell fate can be reversed. (Gene Ontology, GO_0021778)
primary spermatocyte growth: SHBG
  The phase of growth and gene expression that male germ cells undergo as they enter the spermatocyte stage. The cells grow in volume and transcribe most of the gene products needed for the morphological events that follow meiosis. (Gene Ontology, GO_0007285)
cardiac muscle cell myoblast differentiation: ISL1, NRG1, REST
  The process in which a relatively unspecialized cell acquires specialized features of a cardiac myoblast. A cardiac myoblast is a precursor cell that has been committed to a cardiac muscle cell fate but retains the ability to divide and proliferate throughout life. (Gene Ontology, GO_0060379)
bone trabecula morphogenesis: SBNO2
  The process of shaping a trabecula in bone. A trabecula is a tissue element in the form of a small beam, strut or rod. (Gene Ontology, GO_0061430)
hemoglobin biosynthetic process: ALAS2, EPO, HIF1A, INHA, INHBA, SNX3
  The chemical reactions and pathways resulting in the formation of hemoglobin, an oxygen carrying, conjugated protein containing four heme groups and globin. (Gene Ontology, GO_0042541)

Collection: GO Biological Process Annotations 2015
